Organism: Schizosaccharomyces pombe
Source: PomBase single-locus phenotype annotations

Genes whose perturbation gives this phenotype (1):
- pgt1 (plasma membrane glutathione transmembrane transporter Pgt1): pgt1+ (wild_type, Overexpression, cell growth assay) PMID:18662319

Phenotype: normal growth on glutathione
A phenotype in which vegetative cell population growth is normal (i.e. indistinguishable from wild type) in a medium containing glutathione.
Identifier: FYPO:0001582
Synonyms: normal cell population growth in presence of glutathione; normal cell population growth on glutathione; normal cell population growth on GSH; normal cell population growth on L-gamma-glutamyl-L-cysteinylglycine; normal cell population growth on reduced glutathione; normal vegetative cell population growth on glutathione
Parent terms: is a normal vegetative cell population growth
